# TMEM213

Organism: Homo sapiens
Source: miEAA, miRTarBase mature

microRNAs (11):
- hsa-miR-1273h-3p
- hsa-miR-1324
- hsa-miR-3166
- hsa-miR-3180-5p
- hsa-miR-3192-3p
- hsa-miR-4524b-3p
- hsa-miR-4762-3p
- hsa-miR-4771
- hsa-miR-4797-5p
- hsa-miR-520a-5p
- hsa-miR-525-5p
